Organism: Mus musculus
Source: Gene Ontology annotations
Aspect: biological process
Evidence codes: IBA biological aspect of ancestor; IEA electronic annotation; ISO sequence orthology

Genes annotated directly (4):
- Aqp1 (aquaporin 1): involved in, IEA
- Aqp5 (aquaporin 5): involved in, IEA
- Cel (carboxyl ester lipase): involved in, IBA; IEA; ISO
- Copa (coatomer protein complex subunit alpha): acts upstream of or within, ISO

GO term: pancreatic juice secretion
The regulated release of pancreatic juice by the exocrine pancreas into the upper part of the intestine. Pancreatic juice is slightly alkaline and contains numerous enzymes and inactive enzyme precursors including alpha-amylase, chymotrypsinogen, lipase, procarboxypeptidase, proelastase, prophospholipase A2, ribonuclease, and trypsinogen. Its high concentration of bicarbonate ions helps to neutralize the acid from the stomach.
Identifier: GO:0030157
Parent terms: is a body fluid secretion; is a digestive system process; is a secretion by tissue
